# Liver Cirrhosis

Organism: Rattus norvegicus
Source: miEAA, miRWalk Diseases mature

microRNAs (6):
- rno-miR-132-3p
- rno-miR-150-5p
- rno-miR-194-5p
- rno-miR-200a-3p
- rno-miR-27a-3p
- rno-miR-27b-3p
